Organism: Homo sapiens
Source: Enrichr library Cancer Cell Line Encyclopedia
Set type: genes highly expressed in a cancer cell line relative to other lines
Resource: https://portals.broadinstitute.org/ccle/home

Genes (108):
- A4GALT (alpha 1,4-galactosyltransferase (P1PK blood group))
- ADAMTSL3 (ADAMTS like 3)
- ALG12 (ALG12 alpha-1,6-mannosyltransferase)
- ALKBH5 (alkB homolog 5, RNA demethylase)
- ANKRD31 (ankyrin repeat domain 31)
- ARC (activity regulated cytoskeleton associated protein)
- ATPAF2 (ATP synthase mitochondrial F1 complex assembly factor 2)
- BRD1 (bromodomain containing 1)
- C4orf17 (chromosome 4 open reading frame 17)
- C5orf58 (chromosome 5 open reading frame 58)
- CCDC137 (coiled-coil domain containing 137)
- CDH12 (cadherin 12)
- CEMP1 (cementum protein 1)
- CHD8 (chromodomain helicase DNA binding protein 8)
- CIMIP6 (ciliary microtubule inner protein 6)
- CLCA3P (chloride channel accessory 3, pseudogene)
- CRYGS (crystallin gamma S)
- CXCL6 (C-X-C motif chemokine ligand 6)
- DCUN1D1 (defective in cullin neddylation 1 domain containing 1)
- DHH (desert hedgehog signaling molecule)
- DNAJB11 (DnaJ heat shock protein family (Hsp40) member B11)
- DVL3 (dishevelled segment polarity protein 3)
- EIF4G1 (eukaryotic translation initiation factor 4 gamma 1)
- EIF5 (eukaryotic translation initiation factor 5)
- FILIP1 (filamin A interacting protein 1)
- FLII (FLII actin remodeling protein)
- FOXN3-AS2 (FOXN3 antisense RNA 2)
- FRMD6-AS1 (FRMD6 antisense RNA 1)
- GAGE1 (G antigen 1)
- GRIN2D (glutamate ionotropic receptor NMDA type subunit 2D)
- HCG4 (HLA complex group 4)
- HJV (hemojuvelin BMP co-receptor)
- HS3ST2 (heparan sulfate-glucosamine 3-sulfotransferase 2)
- IGHMBP2 (immunoglobulin mu DNA binding protein 2)
- IL18BP (interleukin 18 binding protein)
- IL33R (interleukin 33 receptor)
- KCND3 (potassium voltage-gated channel subfamily D member 3)
- KRT14 (keratin 14)
- KRT6A (keratin 6A)
- LOC100128239
- LOC100128343
- LOC100499194
- LOC100506174
- LOC100506387
- LOC100507033
- LOC100507263
- LOC100507654
- LOC150577
- LOC286190
- LOC375196 (uncharacterized LOC375196)
- LOC648987
- LRAT (lecithin retinol acyltransferase)
- LRRC4 (leucine rich repeat containing 4)
- LSAMP-AS1 (LSAMP antisense RNA 1)
- LTO1 (LTO1 maturation factor of ABCE1)
- LY6K (lymphocyte antigen 6 family member K)
- MAGEA10 (MAGE family member A10)
- MAGEA11 (MAGE family member A11)
- MCCC1 (methylcrotonyl-CoA carboxylase subunit 1)
- MED9 (mediator complex subunit 9)
- MGC2889 (uncharacterized protein MGC2889)
- MMP9 (matrix metallopeptidase 9)
- NCAPH2 (non-SMC condensin II complex subunit H2)
- NKX2-8 (NK2 homeobox 8)
- NUP50 (nucleoporin 50)
- OR1A2 (olfactory receptor family 1 subfamily A member 2)
- PADI3 (peptidyl arginine deiminase 3)
- PAX9 (paired box 9)
- PCDH19 (protocadherin 19)
- PDLIM2 (PDZ and LIM domain 2)
- PLAAT2 (phospholipase A and acyltransferase 2)
- PMFBP1 (polyamine modulated factor 1 binding protein 1)
- PNLDC1 (PARN like ribonuclease domain containing exonuclease 1)
- PPFIA1 (PPFI scaffold protein A1)
- PPP6R2 (protein phosphatase 6 regulatory subunit 2)
- RAI1 (retinoic acid induced 1)
- RHO (rhodopsin)
- RNF151 (ring finger protein 151)
- RSPO4 (R-spondin 4)
- RYR1 (ryanodine receptor 1)
- SAGE1 (sarcoma antigen 1)
- SIGLEC8 (sialic acid binding Ig like lectin 8)
- SLC16A8 (solute carrier family 16 member 8)
- SLC22A13 (solute carrier family 22 member 13)
- SNAPC1 (small nuclear RNA activating complex polypeptide 1)
- SPRR1B (small proline rich protein 1B)
- SREBF1 (sterol regulatory element binding transcription factor 1)
- SYCP2 (synaptonemal complex protein 2)
- TBCCD1 (TBCC domain containing 1)
- TCAM1P (testicular cell adhesion molecule 1, pseudogene)
- TCF15 (transcription factor 15)
- TEX13B (testis expressed 13B)
- TMEM41A (transmembrane protein 41A)
- TOB2 (transducer of ERBB2, 2)
- TOM1L2 (target of myb1 like 2 membrane trafficking protein)
- TOP3A (DNA topoisomerase III alpha)
- TPCN2 (two pore segment channel 2)
- TRMT61A (tRNA methyltransferase 61A)
- TRPV5 (transient receptor potential cation channel subfamily V member 5)
- TTL (tubulin tyrosine ligase)
- TUBGCP6 (tubulin gamma complex component 6)
- UBE2U (ubiquitin conjugating enzyme E2 U)
- UPK1B (uroplakin 1B)
- VWA3B (von Willebrand factor A domain containing 3B)
- XK (X-linked Kx blood group antigen, Kell and VPS13A binding protein)
- ZC3H7B (zinc finger CCCH-type containing 7B)
- ZNF410 (zinc finger protein 410)
- ZNF839 (zinc finger protein 839)

Set: TE10 OESOPHAGUS
